SOY PROTEIN ISOLATE
Homo sapiens, Harmonizome dataset DGIdb Drug Targets 2026

Link: https://dgidb.org/results?searchType=drug&searchTerms=SOY PROTEIN ISOLATE
Set type: drug
Association: protein-drug associations by data aggregation and curation
Measurement: association by data aggregation

Genes (7):
- CYP27B1 (cytochrome P450 family 27 subfamily B member 1)
- KLK3 (kallikrein related peptidase 3)
- LDLR (low density lipoprotein receptor)
- PTH (parathyroid hormone)
- APOE (apolipoprotein E)
- RARA (retinoic acid receptor alpha)
- NOS1 (nitric oxide synthase 1)
